Organism: Rattus norvegicus
Source: Gene Ontology annotations
Aspect: biological process
Evidence codes: ISO sequence orthology; ISS sequence or structural similarity

Genes annotated directly (4):
- Foxp3 (forkhead box P3): acts upstream of or within, ISO
- Il27ra (interleukin 27 receptor subunit alpha): acts upstream of or within, ISO
- Ndfip1 (Nedd4 family interacting protein 1): acts upstream of or within, ISO
- Slc15a4 (solute carrier family 15 member 4): involved in, ISS; ISO

Further genes annotated to more specific terms (13):
Ifng, Mlh1, Atad5, Il4, Tbx21, Pms2, Il2, Cd40, Cd28, Ptprc, Pagr1, Msh2, Paxip1

GO term: regulation of isotype switching to IgG isotypes
Any process that modulates the frequency, rate or extent of isotype switching to IgG isotypes.
Identifier: GO:0048302
Synonyms: regulation of class switch recombination to IgG isotypes; regulation of class switching to IgG isotypes; regulation of isotype switch recombination to IgG isotypes
Parent terms: is a regulation of isotype switching
Regulates: regulates isotype switching to IgG isotypes
Child terms with annotated genes: positive regulation of isotype switching to IgG isotypes (13)
